# Regulation of CDC42 activity

Organism: Homo sapiens
Source: Harmonizome dataset PID Pathways
Set type: pathway
Association: protein-pathway associations from curated pathways
Measurement: association by literature curation

Genes (30):
APC, ARHGAP1, ARHGAP17, ARHGDIA, ARHGEF25, ARHGEF6, ARHGEF7, ARHGEF9, BCAR3, CDC42, DNMBP, DOCK10, DOCK11, DOCK6, DOCK9, FARP2, FGD1, GIT1, ITSN1, ITSN2, MCF2, MCF2L, NGEF, NME1, PLCG1,
RACGAP1, RALBP1, SPATA13, VAV2, VAV3

Link: http://public.ndexbio.org/#/network/0ffe6681-6195-11e5-8ac5-06603eb7f303
